Fesoterodine
Homo sapiens, Harmonizome dataset HMDB Metabolites of Enzymes

Link: http://www.hmdb.ca/metabolites/HMDB15648
Set type: metabolite
Association: protein-metabolite associations by manual literature curation
Measurement: association by literature curation

Genes (7):
CHRM1, CHRM2, CYP3A4, CYP2D6, CHRM3, CHRM4, CHRM5
